Disease: primary ciliary dyskinesia 15
Species: Danio rerio
Database: Alliance of Genome Resources disease annotations
Description: A primary ciliary dyskinesia that is characterized by autosomal recessive inheritance with inner dynein arm defect, axonemal disorganization, recurrent respiratory infections and has material basis in homozygous or compound heterozygous mutation in the CCDC40 gene on chromosome 17q25.
Identifier: DOID:0110623
Synonyms: CCDC40-related condition; CCDC40-RELATED DISORDERS; CILD15; primary ciliary dyskinesia 15, with or without situs inversus
Parent terms: is a primary ciliary dyskinesia
Evidence codes: IEA electronic annotation

Associated genes (1):
- ccdc40 (coiled-coil domain 40 molecular ruler complex subunit): implicated via orthology, IEA based on CCDC40 (Hsa)
